FOXH1
Homo sapiens, miEAA, NPInter precursor

microRNAs (3):
- hsa-mir-150
- hsa-mir-196a-2
- hsa-mir-29c
